ZNF367 (zinc finger protein 367)
Homo sapiens, ChEA3 tissue library, other lower GI

Content: genes co-expressed with the factor in samples of this tissue

Co-expressed genes (300):
DEK, NUDT21, PLK4, SMC4, NUCKS1, CCNA2, E2F7, KIF11, MTPN, PSIP1, TTK, ZNF732, SNX6P1, ADAMTS20, SRSF1, USP1, ANP32E, DSCC1, RBBP4, ZNF849P, TMEFF1, HMGN1, GASK1B, MSANTD3-TMEFF1, UBE2FP3,
NUF2, C18orf54, NAP1L1, KIF14, ZNF887P, SRSF10, SLC25A40, NHS, RMI1, DPY19L1, TMPO, RANP4, RP11-420K14.3, AP1S2, CMTR2, RUMY4, LIN9, RP11-478C6.6, RP11-611L7.2, HNRNPH1, FBXL21P, CDK1, ARHGAP11A, HLTF, SLC25A36,
AZIN1, XPO1, SRP9, CCNE2, RACGAP1, FANCL, MYBL1, HNRNPK, FBXO5, STT3B, ARL15, FIGNL1, CGGBP1, HNRNPA2B1, DCPH1, TMEM123, LANCL1, EPM2AIP1, KIF20B, DEPDC1, SET, AC073415.2, CENPI, CEP55, ZNF711,
NAP1L3, CCDC14, CENPE, NEMP1, ZNF726, RCN2, NCAPG2, CIP2A, MTX3, ZNF354C, TSLIG3B, ZRANB2, DNA2, ZNF300, RP11-478C6.5, IFT80, KNL1, CBLN4, ZNF770, SHCBP1, DLGAP5, MYEF2, CENPH, IMPACT, SCML1,
NFYB, ECT2, RP11-746P2.3, VN1R108P, ZNF117, WDHD1, HECTD2, BNIP3P15, RUMY3, ZNF833P, SPIN4, CPSF6, EZH2, SYCP2, NDC1, CRISPLD1, RP11-678L1.1, GXYLT1, PLPPR5, BMI1, FAR1, RP11-210N13.1, DTL, RFC3, TIA1,
YAP1, AGL, DIPK2A, RP3-408N23.4, RP11-379B18.1, MIS18BP1, NXT2, EDAR, SCARB2, DDIAS, GTF2A1, SMARCA5, RP11-142C4.4, TCAF1, FUBP1, FAM76B, BORA, BCLAF1, PHF6, RP11-724O16.1, HAT1, ZNF730, GPM6B, IPO7, DCK,
PABPC4L, ELMOD2, TMEM170B, TMEM263, NDUFAF4P3, ZNF729, MSTN, SFPQ, FBXO11, RAD51AP1, B3GALNT1, FAM13B, DNAJC10, GABPA, HDAC2, CASD1, TOP2B, QKI, GOLGA8CP, SUZ12, CTD-2561J22.2, DCAF17, SERP1, TRAPPC13, FANCB,
RP11-797H7.1, BRIP1, NHLRC3, THOC1, B3GLCT, CTD-2623N2.3, RP11-390G14.1, RRM2B, ZDHHC17, FMR1, AC026369.1, MSH2, TAS2R10, SYNCRIP, CBFB, CTC-471J1.10, CYCSP34, RAD23B, TTC14, TCERG1, DCUN1D4, TOP2A, DSG4, ZWILCH, AMOT,
DPY19L3, PTGES3, MCIDAS, UBA5, SNAP91, RB1, EIF4A2P1, BBS10, AGGF1P3, ZNF146, ZNF285BP, GEN1, PGRMC1, AC008914.1, VN1R93P, PARPBP, CNOT6, ZDHHC20, RP11-258C19.4, INTS6L, RP11-167N4.4, ZNF92, NEDD1, VPS26A, HNRNPD,
MZT1, G2E3, RP11-3B12.4, DCLRE1A, FAM111A, RBM26, CNTNAP3P1, SMIM17, SMARCAD1, RP11-562I5.2, NCAPG, FAM8A1, BNIP3P17, FGFR1OP2, ZNF572, CYYR1, HNRNPA3, SMC3, PRPF40A, RAD21, TFAM, ZBTB33, CNOT7, RP11-458F8.1, TMPRSS11CP,
VN1R81P, PPP4R4, SLC22A15, PDIK1L, ZFP1, MANEA, ZNF878, RP11-562I5.1, EFCAB7, COPS2, ACTR2, SCML2P2, TIGD7, ZFP2, ITGA6, MMP16, PNRC2, POLR2KP1, G3BP1, RP11-255H23.5, CPNE3, NUP54, SCOC, PHF10, RP3-468K18.6,
HMMR, SPIN3, PRKD3, MARCKS, GNPDA2, KBTBD7, HP1BP3, LSAMP, TRIM60P18, FOXD4L5, TAF5, MICU2, PAIP1, AADACL3, RERGL, RP11-574M7.1, UBA3, G3BP2, ECEL1P2, ZNF326, ARMCX3, TMED10, RP11-242D8.2, ISOC1, RP11-386M24.1
